nuclear type mitochondrial complex I deficiency 12
Rattus norvegicus, Rat Genome Database disease ontology annotations

A nuclear type mitochondrial complex I deficiency that has material basis in hemizygous mutation in the NDUFA1 gene on chromosome Xq24.

Identifier: DOID:0112099
Synonyms: MC1DN12
Parent terms: is a X-linked recessive disease; is a nuclear type mitochondrial complex I deficiency
Evidence codes: ISO sequence orthology

Genes annotated directly (1):
- Ndufa1 (NADH:ubiquinone oxidoreductase subunit A1): ISO from OMIM; ISO from ClinVar PMID:25741868
